microRNA set: Stomach disease
Species: Homo sapiens
Database: miEAA, MNDR precursor

microRNAs (414):
hsa-let-7b, hsa-let-7c, hsa-let-7d, hsa-let-7e, hsa-let-7g, hsa-let-7i, hsa-mir-100, hsa-mir-106a, hsa-mir-106b, hsa-mir-107, hsa-mir-10a, hsa-mir-10b, hsa-mir-1179, hsa-mir-1180, hsa-mir-1181, hsa-mir-1183, hsa-mir-1202, hsa-mir-1207, hsa-mir-122, hsa-mir-1224, hsa-mir-1227, hsa-mir-1228, hsa-mir-1229, hsa-mir-1231, hsa-mir-1234,
hsa-mir-1236, hsa-mir-1245a, hsa-mir-1245b, hsa-mir-1246, hsa-mir-1247, hsa-mir-1249, hsa-mir-1256, hsa-mir-1258, hsa-mir-125a, hsa-mir-126, hsa-mir-1260a, hsa-mir-1266, hsa-mir-127, hsa-mir-1271, hsa-mir-1273c, hsa-mir-1275, hsa-mir-1286, hsa-mir-1287, hsa-mir-1290, hsa-mir-1293, hsa-mir-1296, hsa-mir-1297, hsa-mir-1299, hsa-mir-1301, hsa-mir-1303,
hsa-mir-1305, hsa-mir-130a, hsa-mir-130b, hsa-mir-132, hsa-mir-1322, hsa-mir-1323, hsa-mir-133b, hsa-mir-134, hsa-mir-135b, hsa-mir-136, hsa-mir-137, hsa-mir-139, hsa-mir-140, hsa-mir-141, hsa-mir-142, hsa-mir-143, hsa-mir-144, hsa-mir-145, hsa-mir-1469, hsa-mir-146a, hsa-mir-146b, hsa-mir-1471, hsa-mir-147a, hsa-mir-147b, hsa-mir-148a,
hsa-mir-148b, hsa-mir-149, hsa-mir-150, hsa-mir-151a, hsa-mir-151b, hsa-mir-152, hsa-mir-154, hsa-mir-155, hsa-mir-15a, hsa-mir-15b, hsa-mir-17, hsa-mir-181c, hsa-mir-181d, hsa-mir-182, hsa-mir-1827, hsa-mir-183, hsa-mir-184, hsa-mir-185, hsa-mir-186, hsa-mir-187, hsa-mir-188, hsa-mir-18a, hsa-mir-18b, hsa-mir-1909, hsa-mir-190a,
hsa-mir-190b, hsa-mir-191, hsa-mir-1915, hsa-mir-192, hsa-mir-193a, hsa-mir-193b, hsa-mir-195, hsa-mir-196b, hsa-mir-197, hsa-mir-198, hsa-mir-199b, hsa-mir-19a, hsa-mir-200a, hsa-mir-200b, hsa-mir-200c, hsa-mir-202, hsa-mir-204, hsa-mir-205, hsa-mir-208a, hsa-mir-208b, hsa-mir-20a, hsa-mir-20b, hsa-mir-21, hsa-mir-210, hsa-mir-211,
hsa-mir-2110, hsa-mir-212, hsa-mir-214, hsa-mir-215, hsa-mir-216a, hsa-mir-216b, hsa-mir-217, hsa-mir-22, hsa-mir-221, hsa-mir-222, hsa-mir-223, hsa-mir-224, hsa-mir-2355, hsa-mir-23a, hsa-mir-23b, hsa-mir-25, hsa-mir-26b, hsa-mir-27a, hsa-mir-27b, hsa-mir-28, hsa-mir-2861, hsa-mir-296, hsa-mir-297, hsa-mir-298, hsa-mir-299,
hsa-mir-29a, hsa-mir-29c, hsa-mir-300, hsa-mir-301a, hsa-mir-301b, hsa-mir-302a, hsa-mir-302b, hsa-mir-302c, hsa-mir-302d, hsa-mir-302e, hsa-mir-302f, hsa-mir-30a, hsa-mir-30b, hsa-mir-30d, hsa-mir-30e, hsa-mir-31, hsa-mir-3148, hsa-mir-3151, hsa-mir-3163, hsa-mir-3186, hsa-mir-3196, hsa-mir-32, hsa-mir-320a, hsa-mir-320e, hsa-mir-323a,
hsa-mir-323b, hsa-mir-324, hsa-mir-325, hsa-mir-326, hsa-mir-328, hsa-mir-330, hsa-mir-331, hsa-mir-335, hsa-mir-337, hsa-mir-338, hsa-mir-339, hsa-mir-33a, hsa-mir-33b, hsa-mir-340, hsa-mir-342, hsa-mir-345, hsa-mir-346, hsa-mir-34a, hsa-mir-34b, hsa-mir-34c, hsa-mir-361, hsa-mir-362, hsa-mir-363, hsa-mir-365a, hsa-mir-365b,
hsa-mir-367, hsa-mir-369, hsa-mir-370, hsa-mir-371a, hsa-mir-372, hsa-mir-373, hsa-mir-374a, hsa-mir-374b, hsa-mir-375, hsa-mir-376b, hsa-mir-376c, hsa-mir-377, hsa-mir-378a, hsa-mir-378b, hsa-mir-378c, hsa-mir-378e, hsa-mir-378f, hsa-mir-378g, hsa-mir-378h, hsa-mir-378i, hsa-mir-379, hsa-mir-381, hsa-mir-382, hsa-mir-383, hsa-mir-384,
hsa-mir-3940, hsa-mir-409, hsa-mir-410, hsa-mir-411, hsa-mir-421, hsa-mir-422a, hsa-mir-423, hsa-mir-424, hsa-mir-425, hsa-mir-4257, hsa-mir-429, hsa-mir-4306, hsa-mir-431, hsa-mir-432, hsa-mir-433, hsa-mir-448, hsa-mir-449a, hsa-mir-449b, hsa-mir-449c, hsa-mir-450b, hsa-mir-451a, hsa-mir-451b, hsa-mir-452, hsa-mir-454, hsa-mir-455,
hsa-mir-483, hsa-mir-484, hsa-mir-485, hsa-mir-487a, hsa-mir-487b, hsa-mir-488, hsa-mir-489, hsa-mir-490, hsa-mir-491, hsa-mir-492, hsa-mir-493, hsa-mir-494, hsa-mir-495, hsa-mir-497, hsa-mir-498, hsa-mir-499a, hsa-mir-499b, hsa-mir-500a, hsa-mir-500b, hsa-mir-501, hsa-mir-502, hsa-mir-503, hsa-mir-504, hsa-mir-505, hsa-mir-506,
hsa-mir-507, hsa-mir-508, hsa-mir-510, hsa-mir-511, hsa-mir-513b, hsa-mir-513c, hsa-mir-517a, hsa-mir-517c, hsa-mir-518b, hsa-mir-518c, hsa-mir-518e, hsa-mir-518f, hsa-mir-519b, hsa-mir-519c, hsa-mir-519d, hsa-mir-519e, hsa-mir-520a, hsa-mir-520b, hsa-mir-520c, hsa-mir-520d, hsa-mir-520e, hsa-mir-520f, hsa-mir-520g, hsa-mir-520h, hsa-mir-522,
hsa-mir-523, hsa-mir-524, hsa-mir-525, hsa-mir-526b, hsa-mir-527, hsa-mir-532, hsa-mir-539, hsa-mir-542, hsa-mir-544a, hsa-mir-544b, hsa-mir-545, hsa-mir-548b, hsa-mir-548c, hsa-mir-551a, hsa-mir-552, hsa-mir-557, hsa-mir-561, hsa-mir-564, hsa-mir-567, hsa-mir-569, hsa-mir-570, hsa-mir-571, hsa-mir-572, hsa-mir-574, hsa-mir-575,
hsa-mir-577, hsa-mir-582, hsa-mir-583, hsa-mir-584, hsa-mir-589, hsa-mir-590, hsa-mir-591, hsa-mir-592, hsa-mir-593, hsa-mir-595, hsa-mir-596, hsa-mir-598, hsa-mir-599, hsa-mir-600, hsa-mir-601, hsa-mir-602, hsa-mir-603, hsa-mir-605, hsa-mir-608, hsa-mir-610, hsa-mir-611, hsa-mir-612, hsa-mir-614, hsa-mir-615, hsa-mir-616,
hsa-mir-617, hsa-mir-619, hsa-mir-621, hsa-mir-622, hsa-mir-624, hsa-mir-625, hsa-mir-627, hsa-mir-628, hsa-mir-629, hsa-mir-630, hsa-mir-632, hsa-mir-633, hsa-mir-635, hsa-mir-636, hsa-mir-637, hsa-mir-638, hsa-mir-640, hsa-mir-641, hsa-mir-642a, hsa-mir-642b, hsa-mir-646, hsa-mir-647, hsa-mir-648, hsa-mir-650, hsa-mir-652,
hsa-mir-654, hsa-mir-655, hsa-mir-657, hsa-mir-658, hsa-mir-659, hsa-mir-660, hsa-mir-661, hsa-mir-662, hsa-mir-663a, hsa-mir-663b, hsa-mir-668, hsa-mir-671, hsa-mir-675, hsa-mir-708, hsa-mir-711, hsa-mir-718, hsa-mir-744, hsa-mir-758, hsa-mir-760, hsa-mir-765, hsa-mir-766, hsa-mir-767, hsa-mir-769, hsa-mir-873, hsa-mir-874,
hsa-mir-885, hsa-mir-922, hsa-mir-92b, hsa-mir-93, hsa-mir-933, hsa-mir-935, hsa-mir-938, hsa-mir-942, hsa-mir-944, hsa-mir-95, hsa-mir-96, hsa-mir-98, hsa-mir-99a, hsa-mir-99b
